Organism: Rattus norvegicus
Source: Rat Genome Database disease ontology annotations
Evidence codes: ISO sequence orthology; ISS sequence or structural similarity

Genes annotated directly (1):
- Dag1 (dystroglycan 1): ISO from OMIM; ISO from ClinVar PMID:10875918; ISS from MouseDO

Disease: autosomal recessive limb-girdle muscular dystrophy type 2P
An autosomal recessive limb-girdle muscular dystrophy that has material basis in homozygous mutation in the gene encoding alpha-dystroglycan (DAG1) on chromosome 3p21.
Identifier: DOID:0110293
Synonyms: LGMD2P; MDDGC9; muscular dystrophy-dystroglycanopathy (limb-girdle) type C9; MUSCULAR DYSTROPHY-DYSTROGLYCANOPATHY, LIMB-GIRDLE, DAG1-RELATED; muscular dystrophy, limb-girdle, type 2P
Parent terms: is a autosomal recessive limb-girdle muscular dystrophy; is a muscular dystrophy-dystroglycanopathy; is a intellectual disability
